Transcription factor: EBF1 (EBF transcription factor 1)
Species: Homo sapiens
Database: ChEA3 tissue library, breast
Content: genes co-expressed with the factor in samples of this tissue

Co-expressed genes (300):
TEK, ITIH5, LPL, LDB2, ECM2, CD36, PTPRB, CFD, DPT, SLIT3, SEMA3G, CD34, AOC3, ANGPTL2, TBX15, HSPB6, CDH5, AQP7, SORBS1, SERPINF1, DIPK2B, GSN, TNS1, CD300LG, PDE2A,
NPR1, HSPA12B, CLEC14A, CLEC3B, SVEP1, PLIN1, BTNL9, HSPB2-C11orf52, ADAMTS5, CIDEC, ADGRL4, ITGA7, GIMAP6, CHRDL1, CCDC69, PALMD, LEP, PLAC9, GPX3, MFAP4, ACACB, ARHGEF15, DAAM2, FHL1, GIMAP8,
EBF2, RAMP2, ECSCR, VWF, GPD1, PCDH12, MEOX1, ADGRA2, EBF3, RP5-1052I5.2, PKDCC, ROBO4, TCN2, GPIHBP1, SCARA5, ARHGAP31, ANK2, GDF10, APOLD1, TMEM37, KDR, PALM, PECAM1, SCN4B, LRP1,
GJA4, EMCN, LILRB5, PLPP1, SERPING1, AQP1, FMO2, KANK3, PDZRN3, HSPB7, S1PR1, LMOD1, TCF4, TIE1, JAM2, FZD4, RASIP1, ADIPOQ, ACVRL1, CYYR1, CLDN5, EPAS1, ADCY4, MGLL, ZCCHC24,
SPARCL1, SYNPO, ADRA2A, CCL14, IGF1, DDR2, DEPP1, CNRIP1, GYG2, C1QTNF1, DGAT2, MEOX2, ACVR1C, LYVE1, KCNIP2, FOLR2, ARHGEF40, ADH1B, SCN4A, PODN, TNN, FILIP1L, TNS2, AQP7P1, CCDC3,
SIK2, TNXB, NOTCH4, CYGB, LHFPL6, JCAD, LIMS2, CD93, PLVAP, ENPP2, DTX1, CXCL12, PTH1R, LAMA4, SLC19A3, AL513122.2, TGFBR3, ZNF423, OLFML1, GPAM, ENG, KCTD12, CD248, ADAM33, CIDEA,
VEGFD, RUNX1T1, PCOLCE2, TRARG1, DCHS1, PDGFRB, C14orf180, PLPP3, SASH1, DCN, CCDC80, AC255361.1, ZBTB47, PHLDB1, MCAM, CPXM2, EHD2, PLSCR4, RGL1, ALDH2, EGFLAM, THBS4, SPTBN1, PEAR1, COL15A1,
RARRES2, ITSN1, SH2D3C, HIC1, DLL4, TMEM204, LIPE, MOCS1, IGSF10, FBLN2, SHE, FAM13C, CBX7, COL6A6, CPED1, HSPG2, CTIF, CDO1, C1R, ITGA1, FLT1, PLXNA4, F8, KANK2, KLF2,
PNMA8B, ANGPTL1, RDH5, PRELP, RNASE1, FES, PLIN4, PDK4, FXYD1, RHOJ, EGFL7, CYB5R3, CEBPA, GYPC, PALM2AKAP2, GPR34, DOC2B, PNPLA2, GALNT16, PPP1R1A, RBMS3, LAMA2, CRHBP, APOL3, STAB1,
A2M, CHL1, RBP7, RETSAT, GALNT15, CNTFR, GNG2, NOSTRIN, PLAAT5, PPP1R12B, ATOH8, FBLN5, ARHGEF6, SPRY1, EZH1, CSF1R, SCARF1, NID1, CPM, FAM162B, CD302, LTBP4, IRAG1, FCGRT, SOCS3,
PCDH18, RFTN1, GDPD5, RAI2, HEPN1, ASPNAT, MRAP, MRGPRF, PTPRS, SNRK, OGN, GIMAP1-GIMAP5, ABCA10, SLC29A4, KLF9, PDGFD, EPB41L2, DOCK11, ABCA6, RERE, LRRC32, ISLR, CCL15-CCL14, RAB3IL1, GAS7,
PFKFB1, MLXIPL, CYBRD1, GPR146, TNFSF12, TIMP3, C1S, ABCA9, PLPP7, PDZD2, COL5A3, PLEKHO2, VEGFB, ATP1A2, STAT5A, PTPRM, ITGA9, AFAP1L1, TLN2, FOXN3, SKI, RAPGEF3, LMCD1, EDNRB, ABCA8
